Organism: Mus musculus
Source: Gene Ontology annotations
Aspect: biological process
Evidence codes: IDA direct assay; IMP mutant phenotype

Genes annotated directly (2):
- Bdnf (brain derived neurotrophic factor): acts upstream of or within, IMP PMID:24378336
- Ntf5 (neurotrophin 5): acts upstream of or within, IDA PMID:24378336

GO term: taste bud development
The progression of the taste bud over time, from its formation to the mature state. The taste bud is a specialized area of the tongue that contains taste receptors.
Identifier: GO:0061193
Parent terms: is a sensory organ development; part of tongue development
